# IMP biosynthetic process

Organism: Dictyostelium discoideum
Source: Gene Ontology annotations
Aspect: biological process
Evidence codes: IBA biological aspect of ancestor; IEA electronic annotation

The chemical reactions and pathways resulting in the formation of IMP, inosine monophosphate.

Genes annotated directly (2):
- amdA (AMP deaminase): involved in, IBA
- purB (adenylosuccinate lyase): involved in, IEA

Further genes annotated to more specific terms (7):
- hprT (hypoxanthine phosphoribosyltransferase)
- purC/E (phosphoribosylaminoimidazole carboxylase)
- purD (phosphoribosylamine-glycine ligase)
- purF (phosphoribosylpyrophosphate amidotransferase)
- purH (AICAR transformylase / IMP cyclohydrolase)
- purL (phosphoribosylformylglycinamide synthase)
- purN (phosphoribosylglycinamide formyltransferase)

Identifier: GO:0006188
Synonyms: IMP anabolism; IMP biosynthesis; IMP formation; IMP synthesis
Parent terms: is a purine ribonucleotide biosynthetic process; is a purine ribonucleoside monophosphate biosynthetic process; is a IMP metabolic process
Child terms with annotated genes: 'de novo' IMP biosynthetic process (7); IMP salvage (2)
